# Sarcoidosis

Organism: Homo sapiens
Source: Harmonizome dataset CTD Gene-Disease Associations
Set type: disease
Association: gene-disease associations by manual literature curation
Measurement: association by literature curation

A hypersensitivity reaction type IV disease characterized by the growth of collections of inflammatory cells (granulomas) in multiple organs. (Human Disease Ontology, DOID_11335)

Genes (10):
SS3, NOD2, HLA-DPB1, TGFB1, HLA-DRB1, BTNL2, SLC11A1, SOD2, IL18, ANXA11

Link: http://ctdbase.org/detail.go?type=disease&acc=MESH:D012507
